Organism: Homo sapiens
Source: CellMarker 2.0
Tissue: Bone marrow
Condition: Underlying hematologic malignancy

Marker genes (2):
- CCR7 (C-C motif chemokine receptor 7): experiment (PMID 30262565)
- CD45RA: experiment (PMID 30262565)

Cell type: Naive CD4+ T cell, Bone marrow, Underlying hematologic malignancy
Cell Ontology: CL:0000895
Papers: T-cell receptor-α repertoire of CD8+ T cells following allogeneic stem cell transplantation using next-generation sequencing. Haematologica 2019 (PMID 30262565)
